Organism: Homo sapiens
Source: Enrichr library Jensen COMPARTMENTS
Set type: proteins located in a subcellular compartment
Resource: http://compartments.jensenlab.org/

Genes (313):
DENND5A AP4M1 TRIP10 COG5 HID1 PAM POFUT3 AP1S3 ATP8A2 MYO18A RTN2 USO1 SH3RF1 ST6GAL2 SNAP25 COG7 AP4E1 CSGALNACT1 CNST ATXN2 GCNT1 AMPH RAC1 WLS GOLGA4
TMED3 DNMBP CBY1 POSTN GGA3 TRAPPC6B STX16 CHSY1 RAB30 VAMP3 RAB11A HLA-DQA2 SORT1 NSFL1C CD74 ST3GAL3 ARFIP1 RAB27B FUT3 PLK3 SAR1B SLC30A6 AP1S2 AKAP9 OPTN
MARCHF9 GGA1 SCAMP2 GAL3ST4 NMNAT2 RAB18 SLC24A5 GALNT3 TMEM115 AP1S1 REEP5 TJAP1 SULF1 VPS52 TMEM230 WIPI1 ZFYVE27 RGP1 ARAP1 TGOLN2 SULF2 STIM1 OCRL ATL3 TAS2R16
COG1 SLC11A2 RBFOX1 AP1G1 SPAST HLA-DRA MARCHF4 LGR5 CLTB BIRC6 FUT7 HLA-DRB5 HACE1 BECN1 RAB43 DPY30 CLASP2 ARFRP1 B4GALNT4 CPD APH1A B3GALT6 AP1AR B4GALT2 SCFD1
TMBIM4 COG2 FUT1 CDH1 RAB21 CASQ1 DOP1A MARCHF1 ARL1 ASAP2 INPP5K B4GALT3 CHSY3 TRAPPC9 UXS1 CHST2 NCK2 GNAS RAB3GAP1 DOP1B PLPP3 RAB10 AP1M1 LRRK2 NCK1
GALNT1 CIT FNBP1 CLIP3 MBTPS1 SORL1 FUT9 GOLGA3 ASPH RAB13 CHID1 ZFYVE1 YIPF6 BCAP31 ATP9B KLHL20 GSAP STX4 RAB34 BOK HLA-DPA1 PCSK1N ATP7B SNX9 GPHRB
M6PR MMP24 ATP9A FUT2 B4GALT7 CIMAP3 TOM1L1 VTI1A ST3GAL2 CLVS1 PLEKHA8 NECAB3 TRAPPC4 CALN1 CA4 LGR6 VCPIP1 GALNT2 ST3GAL1 CABP7 SYT17 FNBP1L MLANA SYS1 BACE1
RYR1 ARF1 ARFGEF1 INPP5E LPCAT2 GOLGA8B GOLGA8A SGMS1 GBF1 CLTC COG4 CANT1 RGS20 GPER1 PSENEN FUT8 RAB32 POFUT4 CLN3 DNM2 VAMP4 MOB4 NUCB1 CORO7 GOSR1
CHST4 TMEM165 BET1 MGAT2 USP6NL TMEM59 VPS51 VRK1 GAL3ST2 NAGPA ST6GAL1 HLA-DPB1 TRAPPC6A AP4B1 IGF2R AP4S1 AP1M2 CERKL YIPF5 GOLGA7 REEP1 HLA-DRB1 STIMATE WDR44 GAL3ST3
FKBP1A LLGL1 AP2B1 ARSL RAB6A SLC9A7 FURIN RAB31 VPS53 CHAC1 ATP7A RIC1 TGFBI LNPK CORO7-PAM16 COG6 VAMP7 NSF GOLGA5 VAMP2 NBEA CLVS2 PHETA2 RAB29 GCC2
SCAMP5 ST3GAL4 B4GALNT3 CHPF PLEKHJ1 FUT4 GOLIM4 ARV1 FUT5 COG8 RAB14 RASIP1 ATP2C1 RAB38 RAB9A KPNB1 LAMP2 LAP3 RABEPK RHOBTB3 PHETA1 B4GALT5 ARFIP2 SCYL2 SMPD3
GGA2 COG3 ATG9A CLTA AZIN2 VPS54 ARFGEF2 GOLGA1 APP CHPF2 STX8 GOLPH3L FUT6 CSGALNACT2 STX10 PARP16 SMPD4 BICD1 B4GALT4 GOLGA2 PITPNM1 TMED2 GOLGB1 ATL1 PRKD1
STX6 ATP8A1 TMEM79 GOLPH3 OSBPL8 B4GALT1 SOD3 CLTCL1 KIF13A AP1B1 GOLGA8IP B4GALT6 NSG2

Gene set: Organelle subcompartment
